Organism: Mus musculus
Source: Alliance of Genome Resources disease annotations
Evidence codes: IEA electronic annotation

Associated genes (2):
- Top2a (topoisomerase (DNA) II alpha): implicated via orthology, IEA based on TOP2 (Sce)
- Top2b (topoisomerase (DNA) II beta): implicated via orthology, IEA based on TOP2 (Sce), TOP2B (Hsa)

Further genes annotated to more specific terms (64):
Stat3, Ctla4, Arhgef1, Il6ra, Mvk, Sel1l, Pik3r1, Blnk, Stat6, Tnfrsf13c, Oas1f, Zfp341, Mbl2, Il21r, Cr2, Tnfrsf11a, Btk, Tnfrsf13b, Cd79a, Tyk2, Nfkb2, Ifng, Icos, Spi1, Pecam1,
Nfkb1, Fcgr2b, Ighm, H2-Ab1, Il4ra, Flt3l, Cd79b, Oas1b, Ikzf1, Oas1c, Dock8, Ikbkg, Fcgr3, Cd40lg, Cd81, Tcf3, Oas1d, Hyou1, Ada, Oas1h, Prkcd, Igll1, Oas1e, Il6st, Aicda,
Irf2bp2, Dclre1c, Il21, Oas1g, Sec61a1, Sh3kbp1, Cd19, Ung, Slc39a7, Ms4a1, Oas1a, Lrba, Lrrc8a, Cd40

Disease: B cell deficiency
A primary immunnodeficiency disease that is caused by a lack of infection-fighting antibody producing B cells (immunoglobulins) or B cells that are not functioning properly.
Identifier: DOID:2115
Synonyms: B cell (antibody) deficiencies; immunoglobulin heavy chain deficiency; immunoglobulin heavy chain deletion
Parent terms: is a primary immunodeficiency disease
Child terms with annotated genes: immunoglobulin alpha deficiency (4); immunodeficiency 125 (1); immunodeficiency 62 (1); immunodeficiency 61 (1); agammaglobulinemia (46); hyperimmunoglobulin syndrome (14); selective immunoglobulin deficiency disease (19)
